Organism: Homo sapiens
Source: Rat Genome Database disease ontology annotations
Evidence codes: EXP inferred from experiment; IAGP association of genotype and phenotype

Genes annotated directly (1):
- STS (steroid sulfatase): EXP from CTD PMID:10679952; IAGP from ClinVar; IAGP from OMIM; 3 more

Disease: X-linked ichthyosis
An ichthyosis that is characterized by a build-up of scales on the skin, typically on the back of the neck and trunk resulting from skin cells that do not properly separate from the outermost surface of the skin, and has material basis in X-linked recessive mutation or deletion of the STS gene on chromosome Xp22.
Identifier: DOID:1700
Synonyms: sex-linked ichthyosis; SSDD; Steroid Sulfatase Deficiency; STS deficiency; STS-RELATED CONDITION; STS-RELATED DISORDERS
Parent terms: is a X-linked recessive disease; is a ichthyosis; is a steroid inherited metabolic disorder; is a Genetic Skin Diseases
